TG(22:4(7Z,10Z,13Z,16Z)/22:5(4Z,7Z,10Z,13Z,16Z)/18:4(6Z,9Z,12Z,15Z))
Homo sapiens, Harmonizome dataset HMDB Metabolites of Enzymes

Link: http://www.hmdb.ca/metabolites/HMDB54841
Set type: metabolite
Association: protein-metabolite associations by manual literature curation
Measurement: association by literature curation

Genes (34):
APOE, LIPE, DGAT1, PNPLA4, LPL, CD36, LIPG, CETP, LIPA, CPT2, CPT1A, APOC3, SLC27A1, MOGAT1, PNLIP, LIPF, APOA4, PNPLA3, MOGAT2, LIPC, APOA1, MTTP, PNLIPRP1, MOGAT3, APOB,
MGLL, CES1, PLB1, APOA5, CEL, PNLIPRP2, P4HB, DGAT2, CPT1B
